# spinal muscular atrophy with lower extremity predominant 2B

Organism: Homo sapiens
Source: Rat Genome Database disease ontology annotations
Evidence codes: IAGP association of genotype and phenotype

A spinal muscular atrophy with lower extremity predominance that is characterized by decreased fetal movements and are congenital contractures consistent with arthrogryposis multiplex congenita and that has material basis in heterozygous mutation in the BICD2 gene on chromosome 9q22.

Genes annotated directly (2):
- MT-ND6 (mitochondrially encoded NADH dehydrogenase 6): IAGP PMID:8016139
- BICD2 (BICD cargo adaptor 2): IAGP from ClinVar; IAGP from OMIM; IAGP from ClinVar PMID:11241493; 5 more

Identifier: DOID:0070350
Synonyms: SMALED2B; spinal muscular atrophy, lower extremity-predominant, 2B, autosomal dominant; spinal muscular atrophy, lower extremity-predominant, 2B, prenatal onset, autosomal dominant; spinal muscular atrophy with lower extremity predominance 2B; spinal muscular atrophy with predominant lower extremity 2B
Parent terms: is a spinal muscular atrophy with lower extremity predominant
